Gene set: TG(18:1(11Z)/20:4(8Z,11Z,14Z,17Z)/18:1(11Z))
Species: Homo sapiens
Database: Harmonizome dataset HMDB Metabolites of Enzymes
Link: http://www.hmdb.ca/metabolites/HMDB49597
Set type: metabolite
Association: protein-metabolite associations by manual literature curation
Measurement: association by literature curation

Genes (34):
APOA1, APOA4, APOA5, APOB, APOC3, APOE, CD36, CEL, CES1, CETP, CPT1A, CPT1B, CPT2, DGAT1, DGAT2, LIPA, LIPC, LIPE, LIPF, LIPG, LPL, MGLL, MOGAT1, MOGAT2, MOGAT3,
MTTP, P4HB, PLB1, PNLIP, PNLIPRP1, PNLIPRP2, PNPLA3, PNPLA4, SLC27A1
